# cone-rod dystrophy 19

Organism: Danio rerio
Source: Alliance of Genome Resources disease annotations
Evidence codes: IEA electronic annotation

A cone-rod dystrophy that has material basis in homozygous or compound heterozygous mutation in the TTLL5 gene on chromosome 14q24.

Associated genes (1):
- ttll5 (tubulin tyrosine ligase-like family, member 5): implicated via orthology, IEA based on TTLL5 (Hsa)

Identifier: DOID:0111025
Synonyms: CORD19; TTLL5-RELATED CONDITION; TTLL5-RELATED DISORDERS
Parent terms: is a cone-rod dystrophy; is a retinitis pigmentosa
